Factor: Tcf7l1 (transcription factor 7 like 1 (T cell specific, HMG box))
Species: Mus musculus
Database: ChIP-Atlas target genes
Method: ChIP-seq peaks within 1 kb of the transcription start site, averaged over public experiments; at most 1,000 genes are listed

Genes ranked by mean peak score (767):
Amotl2, Stx16, Ilf2, Hoxb4, Prmt5, Agbl5, C1qtnf7, Ctnna3, Ppp6r3, Fmc1, Knl1, Oasl1, Ndufs7, Tia1, Sacm1l, Gm14092, Chrna6, Polg, Lta4h, Wbp4, Elf1, Rps29, Cyp1b1, Usp47, Sspn,
Mettl26, Rheb, Asmt, Cfap418, Mynn, Rab11a, Psmb3, Vwa3b, Ptk7, B4gat1, Gtf2b, Ncam1, Smarcc2, Tex14, Plekhg2, Nr2f6, Robo2, Kifc1, Dcn, Crct1, 1600014C10Rik, Evi2b, Axin2, Sulf1, Mapk8ip1,
Smad3, Spock2, Acp6, Gsr, Oog1, Gm2042, H4c8, Rxra, Polr3e, Txndc2, Bhlhe40, Pim1, Dkk1, Cdh22, Arf3, Efs, Bnip3, Plch1, Myo7b, Trim2, Pdia4, Slc52a3, Pum1, Klf3, Sirt1,
Znrf3, Ubald2, Fgf20, Stac2, Trp53i11, Dusp2, Ptgr3, Tshz1, Nab2, Ldhb, Taf1, Ptms, Sptlc2, Neurl1a, Gas1, Rnase4, Ang, Zcchc3, 6820408C15Rik, Cd302, Npcd, Cbx6, Gm13290, Gm13289, Gm13285,
Ndc1, Fam50b, Rnf5, Tmem121b, Adora2a, Rbms3, Pcsk5, Sema3c, Kifc5b, Mrgpre, Rin2, Mycn, Thumpd3, Oaf, Plk2, Wbp1, Zswim6, Fmo6, Iigp1, Faf1, Bcat1, Bmper, Pradc1, Cct7, Tns2,
Cwc22, Inf2, Txnl4b, Rbm25, Dhx38, Tnfrsf19, Socs3, Pomp, Schip1, Zmym5, Vamp4, Mpp7, Septin9, Hjurp, A730008H23Rik, Ywhab, Cdh10, Septin11, Plekhf1, Myorg, Shisa3, Rbp1, Nr2f2, Cpz, Fbxw7,
Arhgap18, Rdm1, Sprr2b, Trps1, Mrc2, Nherf4, Bpifb5, Usp16, Actn1, Brd2, LOC100862220, Gm21953, Gm21586, Gm20878, Spata31f1d, Spata31f1c, Srbd1, Grcc10, Masp1, Adam2, Dst, Sp4, Cenpu, Gm4791, Pik3r3,
Lamb1, Grb7, Six4, Rpusd1, Chtf18, Fam168a, Vwc2, Reep3, Cdhr1, Rbm47, Trim62, Nvl, Btbd17, Rgl1, Arpc5, Cap1, Ascc3, Fzd7, Etv1, Ets2, Zbtb46, Magi1, Ccdc107, Zdhhc12, Usp28,
Zfp12, Rab35, Hoxc5, Eda2r, Phf13, Josd1, Pip4p2, Tnrc18, Fbn2, Fnip2, Arid3b, Cited2, Kalrn, Prkag2, Spa17, Siae, Myzap, Plec, Exd1, Chp1, Gm13272, Trappc9, Med16, Ifnz, Pcmt1,
Lats1, Klf6, Trappc4, St3gal5, Rps25, Mgp, Elovl6, Dcaf1, Cd24a, Cacna2d1, Sox6, Npb, Mnt, Snai2, Grhl2, Amd2, Amd1, Nrp2, Gatd1, Slc39a13, Pla2g2c, Secisbp2l, Ush1c, 1700025G04Rik, Polr2a,
Wnk4, Cacng2, Kdm2a, Golm1, Hibadh, Cuedc2, Sulf2, Krt9, Cox14, Osbpl5, Ptprj, Lmo4, Ccdc69, Erbb2, Eapp, Ccl27a, Ccdc8, Ngdn, Tmem218, Fxyd6, Faap20, Ehbp1, Siglecg, Crybb2, Sox11,
Rest, Dkc1, Irs1, Tubb2b, Clcc1, Sema6d, Pkib, Cfi, Hmgcs1, Zfp36l1, Trerf1, Parp2, Jun, LOC100861978, Ccl27al, Fbxo31, Ccl27b, Wt1, Pde1b, BC107364, Plpp3, Ap1g2, Tmem19, Ifrd2, Rnf7,
Ube2n, Ncoa2, Erlin2, Ajuba, Sgip1, Kdsr, Dennd1a, Ccnt1, Crebzf, Ilf3, Paip2, Epn1, Plxdc2, Ddx20, S100a11, Xrn2, Bricd5, Heyl, Arsg, Enpp1, Sipa1l1, Sema6a, Bmp7, Ppargc1b, Atp1a2,
Plcd1, Snx17, Eif2b4, Lrp8, Krt39, Gm13288, Tle6, Dapk3, Sh2b1, Slc25a28, Glt28d2, Cep120, Gm13279, Gm13278, Rab38, Acvr1c, Wasl, Pgpep1l, Gtf3c6, Galnt18, Plekhb1, Mxi1, Gm13287, Gm13275, Nnt,
H4f16, Auts2, Zscan22, Eml1, Col13a1, Exosc4, Anks1b, Tox3, Tfdp2, Tcte3, Pdcd6ip, Kif14, Dynlt2a2, Ermardl1, Dynlt2a3, Or2r11, Cluh, Fam3c, Dab2ip, Rnf26, Samd4, Ip6k2, Gm13276, Pfn2, Tmbim1,
Cmtm3, Shank2, Rbm10, Ndufb11, Gtf2f1, Sprr2i, Scx, Unk, Tmem255b, Slc44a1, Rcsd1, Nptn, Rubcn, Igsf6, H4c11, Fyttd1, Atp2b1, Prkn, Ppt2, Pacrg, Nuak1, Ermard, St8sia6, Qtman, Tsc22d1,
Hfm1, Ermardl2, St3gal3, Kat7, Casp2, Clcn2, C87436, Plcg1, Nadsyn1, Dhcr7, Zfp574, Rassf8, Oxct1, Enc1, Afdn, Rrp36, Kcnb1, Crebrf, Plxna2, Adra1b, Mrpl19, Fyco1, Dolpp1, Cyp4f17, Tmbim4,
Sdk2, H2bc24, H2bc23, H2ac24, H2ac23, Opa1, Ndufaf5, H2bc12, H2ac12, Esf1, Fign, Arhgap10, Sstr3, Mmp27, Cltc, Rcn1, Nus1, Kcnj8, Zfp142, Nedd4l, Lin54, Bcs1l, Rev3l, Poldip3, Galnt11,
Xtbd1, Vta1, Phldb2, Phb1, Mageb3, Ctdspl2, Zfp661, Tomm20, Slc25a37, Ppp1r12b, Mrps5, Fnbp1, Dgkh, Rbms2, Nr1d1, Lhfpl1, Dynlt1f, Dynlt1c, Crygf, Clcn5, Pou2af2, Inpp5f, Echdc3, Ust, Sema5b,
Pepd, Iftap, Coq2, Zmiz1, Tmem9, Chn2, Sfxn5, Nrep, Lrba, Ankle2, Tbc1d8, Sall2, Prr5l, Nhsl1, Irx2, Ccdc25, Tgif2, Synj1, Nes, Kctd5, Hoxa4, Gpd2, Bod1l, Ube2c, Timm13,
Tef, Setx, Selenoh, Pafah2, Nup210, H3c6, Tent5b, Frem1, Fjx1, Pdpk1, Cbln3, Qtrt2, Mtres1, Cdc34, Ccdc191, Nhs, Gtf3c4, Ddx31, Yipf2, Timm29, Nudt16, Irs2, Ccdc124, Arhgap11a, Sirt2,
Nfkbib, Mrps33, Mrps18c, Kmt2a, Helq, Fam149b, Ecd, Cdh6, Calcoco1, Zfp597, Srr, Smg6, Slc25a29, Plcxd2, Mvk, Mmab, Gm3646, Dus2, Ddx28, Nbl1, Kdm3a, Septin2, Mpp3, Hdlbp, Usp14,
Tcf20, Mov10, Kdm3b, Ing4, Eci1, Clasp1, Chmp4b, Ahcyl2, Wdsub1, Trim71, Prcc, H1f4, Dnajb12, Nopchap1, Cep295nl, Dab2, Zc3h10, H2bc4, H2ac6, Ttc3, Pigp, Phka2, Sirt7, Pald1, Nme6,
Nkx6-1, Nfyc, Cxxc5, Bri3, Anks3, Adam12, Dnaaf8, Rnf138, Meox2, Atg101, Amdhd2, Ablim1, Exph5, Dcp1a, Bcl9, Zmym2, Yipf1, Rab27b, Mex3b, 9430015G10Rik, Uqcc6, Srxn1, Pmepa1, Nat10, Khk,
H2ax, Gpx1, Evi5l, Mansc4, Gmfb, Eloc, Mtss2, Gatb, Bicd2, A130010J15Rik, Zfp512b, Zfp335, Smad4, Slc16a7, Tmtc3, Mettl9, Invs, Fosl2, Erp44, Cep290, Cdh2, Usp5, Ugt1a6a, Smim13, Six2,
Samd1, Ncoa7, Mgst1, Adgrb1, Abcf2, Pprc1, H1f2, Scrib, Rex1bd, Rbsn, Nras, Mpp2, Klhdc8b, Gldc, Ccdc71, Tbc1d1, Rsph1, Ptov1, Psmg1, Prpf19, Usp48, Trib2, Nfkb1, Gsk3a, Zfp516,
Ube3c, Smc6, Lmnb2, Gen1, Igf2bp3, Ciz1, Zfp41, Smarcal1, Psma1, Ints1, Diaph1, Cry2, Tgfbr1, Dapk1, Fra10ac1, Smad7, Sc5d, Mapre3, H3c15, H3c14, H2ac19, H2ac18, Borcs7, Snrnp200, Il1rap,
Hoxd8, 1810024B03Rik, Maz, Ep400, Abcd2, Vars1, Sec13, Fyn, D17H6S56E-5, Zc3h6, Msl1, Metrnl, Ttc14, Strn, Hmgxb4, Drosha, Ddx50, 6030458C11Rik, Vps36, Usp32, Lipe, Got1, Fbxo16, Dnaja1, Ctdp1,
Ccdc88a, 1700113H08Rik, Wwtr1, Nedd8, Myo9b, Haus8, Gmpr2, Ppm1e, Tmem214, Kdm8, Pigg, H4c9, Arid1a, Ap2s1, Mterf1b, Mbd2, Ifitm1, Gm266, Foxp1, Zfat, Tbck, Josd2, H3c3, Dstn, Crebl2,
Aimp1, Slc35b1, Secisbp2, Rsph3b, Rbbp5, Fbxo3, Esyt2, Chgb, Actr10, 4931422A03Rik, Zfp119b, Wdr27, Stam2, Frg2f1, Foxj3, Cox5a, Bcar3, 1600012H06Rik, Oga, Gga1, Scube3, Edc4, Wdr19, Eif3d, Zfp868,
Trmu, Irak1bp1, Gprc5c, Chmp2a, Stag1, Impdh2, Trap1, Vcf2, H2bc27, Dpy19l4, Dpy19l3, Ndufb5, Mrpl47, Zfp365, Inppl1, Lef1, Dbx1
